# GO0043569 negative regulation of insulin like growth factor receptor signaling pathway

Organism: Mus musculus
Source: miEAA, miRWalk GO mature

microRNAs (12):
mmu-miR-124-3p mmu-miR-149-5p mmu-miR-130a-3p mmu-miR-541-5p mmu-miR-101a-3p mmu-miR-34b-5p mmu-miR-340-5p mmu-miR-19a-3p mmu-miR-136-5p mmu-miR-24-3p mmu-miR-9-5p mmu-miR-101b-3p
